Organism: Aspergillus nidulans FGSC A4
Source: Gene Ontology annotations
Aspect: biological process
Evidence codes: IBA biological aspect of ancestor; IEA electronic annotation

Genes annotated directly (4):
- ANIA_00281 (protein bubA): involved in, IBA
- ANIA_01545 (protein phosphatase 2A regulatory subunit CDC55): involved in, IEA
- ANIA_04085 (protein phosphatase 2A structural subunit TPD3): involved in, IEA
- ANIA_09413 (protein byrA): involved in, IBA

GO term: negative regulation of septation initiation signaling
Any process that stops, prevents, or reduces the frequency, rate or extent of septation initiation signaling.
Identifier: GO:0031030
Synonyms: down regulation of septation initiation signaling; down-regulation of septation initiation signaling; downregulation of septation initiation signaling; negative regulation of septation initiation network; negative regulation of septation initiation signalling
Parent terms: is a regulation of septation initiation signaling; is a negative regulation of small GTPase mediated signal transduction
Regulates: negatively regulates septation initiation signaling
